# ZNF560 (zinc finger protein 560)

Organism: Homo sapiens
Source: ChEA3 tissue library, muscle
Content: genes co-expressed with the factor in samples of this tissue

Co-expressed genes (300):
RP11-686D22.7 AC098614.2 MFSD1 GLB1L PGAM1P7 PLA2G4A PLOD2 HTR7P1 PTGR1 PLPP6 TOR1B NMT1 ARMC10 IFT57 STK16 NECAP2 SH2D4A UGDH FUT8 SLC17A5 EXOSC3 RPL22L1 RCN1 SPCS3 COPZ1
TXNL4A RP11-561B11.2 SERPINB7 CFAP206 EXOSC3P1 HEPHL1 AL022067.1 EPGN KB-67B5.12 TRIM61 RP11-321N4.5 POP1 DNAAF11 RP11-447L10.1 TTC29 RP11-152F13.10 SMOX SLC25A32 C8A S100A13 RSL24D1P1 ZDHHC16 COX20P1 AC009237.8 AC019097.7
USP50 TCEA1P4 SNX29P1 PNRC2P1 PSMD14 PGAM4 FAIM RNF135 CTD-2132N18.3 VDAC1P4 RP11-51L5.5 RP11-111F16.2 RP11-601I15.1 BPNT1 IKBKE HAO1 SNRPGP2 GORAB DPM1 ACO1 SERPINB4 PSCA RP11-490H24.5 AC067945.3 ANXA1
RP11-108A14.2 AADACP1 SLC25A24 RER1 GTF2IRD1P1 DPRXP5 AC092646.2 OSTF1 EMG1 PABPC1P2 PTGES3P3 ZNF215 ANO10 RLIG1 FOLR3 YAP1P1 CTD-2319I12.10 HTATSF1P2 ARL5AP4 UBASH3B MDFIC CDC16 CFAP45 SUMO2P1 HNRNPA1P10
DIRC1 RP11-364P2.2 SMIM15 CRK GMPR2 RP11-181C21.4 ABHD17C TUBBP2 AC073621.2 LSM12P1 CTSC SMS RP11-15J10.1 SMURF2 YWHABP2 RAD9A ARHGEF35 RP11-872D17.8 ZNF600 CYP2F1 FTH1P2 DNAJC25 PKMP5 RP11-618P17.4 CCIN
TSPAN5 CTSB DCAF13P3 RHEBP2 WHR1 SPATA31H1 RCN1P2 EFCAB14P1 SUMO2P6 SLC61A1 RP5-1065J22.4 LETM1P2 PLTP VDAC1P13 NPM1 PCDHGB5 AP000275.65 SLFN12 MILR1 RAB1A SRPRB DOCK7 GPX8 STX12 PMS2P10
RCN1P1 SPIN2B CAPN2 PAPSS2 LDHAP7 FCRLB OXCT2P1 CXCL3 PPP1R42 RFX8 NUDCD2 GFPT2 TPM3P7 DUSP14 SRPK1 RP11-611O2.3 TNFRSF10A UFSP1 FBXW8 RP11-536L3.4 CCT2 ATP6V1C1 SLC38A5 AC007041.2 TM4SF1
C17orf67 CHST11 HNRNPCP3 HNRNPCP8 TM2D1 RP11-474G23.1 EIF3A CENPCP1 LRRC34 SPDYA RP11-452D12.1 AKR1C7P SRSF5 RAB8A NAMPTP1 CDH12P4 TCEAL3 PNLIPRP3 PPP4R4 EIF3B PGAM1P12 UNC45A LL0XNC01-116E7.4 RAB5C ARF4P3
RP13-225O21.5 SLC25A5P1 AP3B1 VDAC1P1 CDYL2 DOK1 XXBAC-B476C20.11 TYW2 SNRPGP10 ANO3 CTSZ RP11-603J24.7 APTX SLC2A3P1 SFPQP1 RPN2 TBL2 ATP5PBP6 FAM86DP RP11-501C14.7 SMAP2 VAMP3 EBNA1BP2 RP11-544O24.2 RGPD1
ULBP3 TRIM6 FAM86C1P LTA4H ARMC10P1 RGPD8 MTCL3 RAI14 WDR1 GPAT4 POLR3DP1 ETF1 ARMC2 AE000658.25 ERGIC2 ARPC3 TIFA LDHAP4 RP11-548K23.11 RACK1 HTATIP2 STX2 WDR35 USP16 SLC2A3P4
KDELR3 RIPK2 GLULP3 HFE CDCP1 EFHD2 NMNAT2 CLTA DTYMK TAF1A PABPC1P4 SERPINB8 HTR7 PTPN1 DROSHA TCFL5 MKS1 FKTN ZNF497 NPM1P51 MANF ENTPD7 PTMAP8 AC009302.2 AC138645.2
CKAP4 DENR ZNF622 RP11-366M4.11 RIN1 RP11-445O16.2 RAB3B MROH9 ZNF343 DUSP18 RP11-90H3.2 DCTD ARMC9 PRELID3BP1 PVR PSMD5 XPOTP1 GYPE RANP1 RP1-232L22__B.1 PUM3 RRAGC CCZ1 PTPRJ RIPK1
